Organism: Drosophila melanogaster
Source: FlyEnrichr library GO Biological Process GeneRIF
Set type: genes linked to the term through PubMed papers that mention both

Genes (19):
dpp, apt, Mmp2, InR, Rho1, Cul2, rhi, eIF1A, chinmo, pasha, drosha, grk, del, chic, foxo, cuff, spn-B, brm, Panx

Gene list: regulation of endocrine process (GO:0044060)
